microRNA set: Glra2
Species: Mus musculus
Database: miEAA, miRTarBase mature

microRNAs (9):
- mmu-miR-297b-3p
- mmu-miR-376c-3p
- mmu-miR-466a-3p
- mmu-miR-466d-3p
- mmu-miR-466e-3p
- mmu-miR-466n-3p
- mmu-miR-467g
- mmu-miR-669f-3p
- mmu-miR-669m-3p
